Transcription factor: POU4F1 (POU class 4 homeobox 1)
Species: Homo sapiens
Database: ChEA3 tissue library, hematopoietic
Content: genes co-expressed with the factor in samples of this tissue

Co-expressed genes (300):
RUNX1T1 IRX6 AC005077.14 OR5BH1P TRH ADRA2C TPSD1 SBK3 SIPA1L2 CLEC2L TPSB2 TPSAB1 IGKV1-22 E2F6P4 KRTAP10-2 BAIAP3 CCDC188 MAN1A1 CACNA2D2 MYRF FOXL1 SBK2 NTNG2 FRG2EP KDM4B
AP1B1 ELFN2 PADI3 JUP TRAV27 CACNA1H IGKV2-23 CD34 SLC24A3 PTX4 GRIK5 RP3-431A14.4 EGFL7 GPR152 PALM COL14A1 SLC45A3 C1QTNF4 GRK2 ZDHHC8 SUN2 TSC22D4 SYNGAP1 CD99 MAPK8IP3
LSM14B PLCG1 CIITA PIEZO1 SMYD1 RAB44 NEURL1B SLC75A1 PBXIP1 GSDMD CYCSP27 PITPNM1 AC093162.5 ISY1-RAB43 RPSAP28 DIPK1B IGKV1D-22 GEMIN8P3 RNF130 RP4-655L22.4 PLXND1 KLRG2 RP11-28P17.3 FTH1P5 RP11-109P14.8
RPL26 PBX2 MAPK15 TPPP RPS15AP25 AL513122.2 IGKV2D-23 HSPA1L TLE5 RPL7P5 ANXA6 HOMER2P1 DGKZ RP11-616M22.9 RP11-488L18.4 GAS7 CICP14 PNPLA2 TRAF7 RP11-543E8.2 FBRS RP11-467N20.7 RIN3 ITM2B MYO18A
RASGRP2 PKN1 RPL23AP42 ARHGEF2 ZNF219 MYO15B NUCLEOLINP2 SNRPGP8 ANP32BP3 RASD1 LRP3 RAB40C TUBB4BP7 LRCH4 RPS15AP9 NTN1 RPS24 HPGDS ITM2C CLCN7 CD96 SORL1 CSNK1G2 UBALD1 CLSTN1
CPXM1 TELO2 WDTC1 VAT1 RP3-406A7.1 RP11-759L5.2 HMGB3P31 PTK2B SLC25A29 ARHGAP4 SLC17A9 RALY ARL8A PTP4A1P2 SLC5A10 MLNR SCCPDH RP6-29D12.3 NOP53 REXO1 PRR13P4 TUBB1P1 CEACAM4 AC104076.2 NRXN2
IL17RB MARCKSL1 DENND3 C2orf66 OR10AH1P HCG4P5 LIMD2 HYAL2 TECRP2 MT-ND3 ABTB1 CAPN15 CIC TMEM102 S100A13 MPO ZNF861P AC005943.2 ARHGEF6 CD6 PPP6R1 NUMA1 BTBD2 INPP5D MIB2
FBXL19 AKT1 SAP30L MXD4 WIPF1 AMN ZC3H3 GRAMD1A HSPG2 UNC93B3 CIMIP2B PRADC1P1 CLASRP RPS3AP22 ACIN1 INPPL1 CSF3R AC108039.1 UGT2B11 RPS23P7 BCR FAM81A PACSIN2 ZNF865 RP5-837J1.1
RPS6KA4 RP11-347C18.1 TBL1Y PFKL PARP10 RHEX LENG8 PPAN-P2RY11 MYO18B TPPP3 PALM2AKAP2 PCDHGB3 GIT1 RP11-618I10.1 MT-ATP8 RPL7A SMIM17 EVPL RPL6 FAM117A PFN1P10 IRX1 DOK3 NPM1P43 KLF11
FUT4 THBS3 LOXHD1 MBOAT7 FURIN TXNIP RAB5C ATXN7L3 LAMP1 KCNK12 ESYT2 ZNF598 TRAJ9 RP11-636N17.1 ZNF444P1 TGOLN2 OS9 IRAK3 RNF44 STAT5B ARHGDIA RP13-644M16.4 PPP1R12C CRAMP1 CLEC11A
CD38 RPL39 ANAPC2 PPP1R18 TUBB2BP1 ADAMTSL4 UGT3A2 RP11-1212A22.1 MYO1G TEX14BP SLC37A1 RP11-618I10.4 DEPTOR KRABD3 PCDHGB2 DCAF15 PKD1P5 RP11-313E4.1 PDLIM1 RP11-98H4.4 TBC1D14 RNF126P1 RP11-342M1.7 RP4-816N1.8 PRSS57
GPR143YP USF2 RPS2P5 CTC-281F24.5 RPL37 RPL10L S1PR4 SNRNP70 GNB1 RP11-958N24.1 CYP4F2 FLII RASAL3 HMG20B RP11-451J24.1 DIPK1C CD244 CARMIL2 SYNDIG1 SLPI DPEP1 THRA RP4-803A2.1 ITGA9 GSN
